ANGPT2 (Homo sapiens): relations recorded in curated interaction databases

ANGPT2 interacts with ANGPT1 (HPRD) [PMID 9204896]; ANXA7 (IntAct/BioGRID) [PMID 21900206]; CDKN1A (IntAct/BioGRID) [PMID 21900206]; CSNK2B (IntAct/BioGRID) [PMID 21900206]; FBXO28 (IntAct/BioGRID) [PMID 28514442, 33961781]; HECTD3 (IntAct/BioGRID) [PMID 28514442, 33961781]; IQCB1 (IntAct/BioGRID) [PMID 21565611]; ITGA5 (BioGRID) [PMID 16424009, 25237190]; ITGAV (BioGRID) [PMID 16424009]; ITGB1 (BioGRID) [PMID 16424009, 25237190]; LYN (BioGRID) [PMID 23503679]; TEK (BIND/IntAct/DIP/BioGRID/HPRD) [PMID 9204896, 9723709, 12427764, 15542434, 15893672, 16732286 and 2 more]; THBD (BioGRID) [PMID 888800000189]; VEGFA (IntAct) [PMID 20708158]; VIM (IntAct/BioGRID) [PMID 30021884]; ZZEF1 (IntAct/BioGRID) [PMID 28514442, 33961781].